Compound: Kinome_2710
Species: Homo sapiens
Database: DSigDB
Evidence: kinase inhibitor profiling, Roche panel

Targets (2):
- RET (ret proto-oncogene): Ki 10.0 nM
- PRKX (protein kinase cAMP-dependent X-linked catalytic subunit): Ki 1.58489 nM
